Disease: inherited renal tubular disease
Species: Homo sapiens
Database: GenCC gene-disease validity submissions
Identifier: MONDO:0015962

Genes (3):
- EHD1 (EH domain containing 1): moderate (autosomal recessive, PanelApp Australia) PMID:35149593
- RRAGD (Ras related GTP binding D): strong (autosomal dominant, PanelApp Australia) PMID:34607910
- KCNJ16 (potassium inwardly rectifying channel subfamily J member 16): strong (autosomal recessive, PanelApp Australia) PMID:33811157 PMID:33840812
